GO term: pyridoxamine phosphate oxidase activity
Species: Aspergillus nidulans FGSC A4
Database: Gene Ontology annotations
Description: Catalysis of the reaction: pyridoxamine 5'-phosphate + H2O + O2 = pyridoxal 5'-phosphate + NH4+ + H2O2. This activity can also oxidize pyridoxine 5'-phosphate to pyridoxal 5'-phosphate + H2O2.
Identifier: GO:0004733
Parent terms: is a oxidoreductase activity, acting on the CH-NH2 group of donors, oxygen as acceptor
Aspect: molecular function
Evidence codes: IBA biological aspect of ancestor; IEA electronic annotation

Genes annotated directly (1):
- ANIA_10290 (pyridoxamine-phosphate oxidase PDX3): enables, IBA; IEA
